# HT-55

Organism: Homo sapiens
Source: Enrichr library DepMap CRISPR GeneDependency CellLines 2023
Set type: genes whose CRISPR knockout reduces the fitness of a cancer cell line
Resource: https://depmap.org/

Genes (332):
ABCD3 ABHD17A ABR ACACA ADSS2 AHCYL1 AKR1B15 ALDOC AMY2A ANKRD49 AP3B1 APCDD1L AQP12B AQP7 ARF1 ARHGEF5 ARMCX6 ARNT ASCC3 ATIC ATP1B3 ATP2B1 ATP5ME ATP5MG BBLN
BCAS1 BLTP2 BMF BMPR1A BRK1 BTBD9 C20orf173 C4orf46 C8orf33 CA5A CAD CAMLG CCL4 CD276 CD3D CDC25A CDC42SE1 CDK5RAP3 CDX2 CEND1 CEP250 CFAP61 CHRND CHRNG CIAO2A
CIT CKS2 CLK2 CMIP CNBD2 CNOT9 CNPY2 COP1 COX6C COXFA4 CPAMD8 CPD CRAMP1 CRYGD CSF3 CTAGE9 CTNNB1 CTSZ CYC1 CYP24A1 DDA1 DIPK1A DNAJA1 DUXA EAF1
EDEM2 EDN2 EEF1A1 EEF1E1 EFR3A ELAVL1 EPOP ERMP1 EXOC8 FAM25A FASN FBLIM1 FCGR1A FDFT1 FLII FPGS GAB1 GATA6 GGT6 GGT7 GNAS GOLGA6B GOLGA6L6 GOLGA8N GOLGA8R
GRAP GRHL2 GRK2 GSDMA HAO2 HAPLN2 HSBP1 HSF1 HSPB7 IGF1R INS INSM1 INTS4 IQGAP1 IRF2BP2 IRS2 JAZF1 KBTBD2 KCTD10 KDM5C KIAA2013 KIF14 KLF5 KMT2D KRT31
KRT33A KRT8 KRTAP10-1 KRTAP21-1 KRTAP4-3 KRTAP5-3 KRTCAP2 LAMTOR4 LCE1F LCE2C LCN10 LCN6 LCN8 LGALS9B LLGL2 LLPH LSM12 LST1 MAEA MAPKAP1 MARK2 MCMBP MEAF6 MED10 MED19
MED23 MED24 MIX23 MKRN1 MPHOSPH6 MRPL9 MRPS31 MT2A MTRF1L MUC20 MXRA7 MYB MYBL2 MYLK2 MYO15A MZT2A NAMPT NASP NCKAP1 NCOA6 NDUFA2 NDUFA5 NDUFB1 NDUFB2 NDUFB6
NDUFB8 NDUFS1 NDUFS2 NDUFV1 NFKBIE NME2 NPEPL1 NPM1 NXT1 OR10H2 OR1D5 OR1E2 OR2T2 OR7G3 OR8A1 OVCA2 PC PDZK1 PFDN4 PI4KB PIGH PIK3CA PLAGL2 PLG PMM2
PNISR PNMA6A PPARG PPP6C PPP6R3 PRAMEF18 PRAMEF20 PROCA1 PSMG1 PTBP1 PTCH2 PTMS PYM1 PYURF RAB10 RAB22A RASA4 RBM38 RCC1L RCC2 RCOR1 RGPD4 RHBDF1 RHOF RICTOR
RILP RING1 RNASEK RPL13A RPL15 RPL21 RPL23A RPL35A RPL36A RPL6 RPL7L1 RPS10 RPS2 RPSA RRAGA RRAGC RRN3 RTTN RXRA SACK1C SACK1D SAMD4B SCAND1 SCARF1 SERINC4
SFR1 SINHCAF SIVA1 SLC25A41 SLC44A3 SLC4A7 SMG1 SMIM3 SMIM7 SMS SNRNP48 SNRPD3 SOX9 SP2 SPAG4 SPAG5 SPRR1A SPRR1B SPTSSA SQLE SSX5 STN1 STX16 STX4 STXBP3
SUMO2 SUZ12 TADA1 TADA3 TAF5L TAF6L TBC1D10C TCERG1 TCF7L2 TEDC2 TFAP4 TIGD1 TIPRL TK2 TM7SF2 TM9SF4 TMSB10 TNPO1 TPRKB TRIM43 TSC22D2 TSPYL5 TTLL11 TUBB1 TUBB4B
TYRO3 UBA5 UBE2H UBE2V1 UBE2Z UBFD1 UFM1 UMPS UPF3A UQCC1 UQCR11 USP17L13 VAPB VOPP1 VPS52 WASF2 WDR36 WDR70 XRCC1 XRCC2 YIPF3 YWHAZ ZBP1 ZBTB7A ZBTB7B
ZCWPW2 ZDHHC18 ZNF217 ZNF593 ZNF689 ZNF831 ZZEF1
